microRNA set: GO0045931 positive regulation of mitotic cell cycle
Species: Mus musculus
Database: miEAA, miRWalk GO mature

microRNAs (22):
mmu-miR-362-5p mmu-miR-301b-3p mmu-miR-134-5p mmu-miR-30e-5p mmu-miR-135a-5p mmu-miR-7b-5p mmu-miR-15a-5p mmu-miR-126a-3p mmu-miR-181a-5p mmu-miR-541-5p mmu-miR-16-5p mmu-miR-20a-5p mmu-miR-17-5p mmu-miR-296-5p mmu-miR-31-5p mmu-miR-466h-5p mmu-miR-425-5p mmu-miR-26a-5p mmu-miR-136-5p mmu-miR-126a-5p mmu-let-7b-5p mmu-miR-470-5p
